MTND1P22
Homo sapiens, miEAA, NPInter precursor

microRNAs (3):
hsa-mir-148a, hsa-mir-148b, hsa-mir-448
